Disease: Dysferlin-related limb-girdle muscular dystrophy R2
Species: Homo sapiens
Database: Orphanet rare diseases and associated genes
Description: A subtype of autosomal recessive limb-girdle muscular dystrophy characterized by an onset in late adolescence or early adulthood of slowly progressive, proximal weakness and atrophy of shoulder and pelvic girdle muscles. Cardiac and respiratory muscles are not involved. Hypertrophy of the calf muscles and highly elevated serum creatine kinase levels are frequently observed.
Identifier: ORPHA:268
Parent terms: is a Autosomal recessive limb-girdle muscular dystrophy; is a Qualitative or quantitative defects of dysferlin

Associated genes (1):
- DYSF (dysferlin): disease-causing germline mutation(s), PMID:20301582
